TG(20:1(11Z)/22:5(4Z,7Z,10Z,13Z,16Z)/22:5(4Z,7Z,10Z,13Z,16Z))
Homo sapiens, Harmonizome dataset HMDB Metabolites of Enzymes

Link: http://www.hmdb.ca/metabolites/HMDB50729
Set type: metabolite
Association: protein-metabolite associations by manual literature curation
Measurement: association by literature curation

Genes (34):
APOA1, APOA4, APOA5, APOB, APOC3, APOE, CD36, CEL, CES1, CETP, CPT1A, CPT1B, CPT2, DGAT1, DGAT2, LIPA, LIPC, LIPE, LIPF, LIPG, LPL, MGLL, MOGAT1, MOGAT2, MOGAT3,
MTTP, P4HB, PLB1, PNLIP, PNLIPRP1, PNLIPRP2, PNPLA3, PNPLA4, SLC27A1
